Organism: Homo sapiens
Source: Harmonizome dataset TargetScan Predicted Conserved microRNA Targets
Set type: microRNA
Association: target gene-microRNA associations predicted using conserved miRNA seed sequences
Measurement: association by computational motif search

Genes (691):
OBI1, LEPROTL1, OSBPL11, B4GALT6, CDK5R1, ADGRB3, TEK, NPTX2, LRP2, GADD45A, ABCB7, CCT6A, HBS1L, NPEPL1, LBR, XPO4, PHAX, B4GALT5, NOL4L, TGFA, WDFY4, USP32, ERRFI1, MED12L, MMP15,
BTBD3, EOGT, CDC14A, UBAP2L, QKI, DIPK2A, CAND1, BCL2L11, DDAH1, SOS2, YTHDC2, NRP1, YWHAB, MMD, TMEM132B, CCDC6, ZNF274, IL6ST, CABP7, MAP3K9, SIK1, USP6, ATP6AP2, C1GALT1, SYNJ1,
TRAK2, MIER1, HOXC8, CNTN4, ATP7A, RAB34, MACIR, MEOX2, MLLT10, FXR1, AGO4, UCP3, CTSA, ZFYVE26, USP48, TOMM70, SESTD1, NPTN, DNMT1, ERBB3, WDR20, ST18, ESRRG, DMXL1, ARL6IP1,
COL4A1, JMY, CUL5, LYSMD2, ITGA11, CCKBR, SESN2, STX3, EYA3, MAFB, WNT1, EPB41L5, PIK3C2A, PDE5A, ARFIP1, MNT, DNAJB12, FEZ2, SLC25A43, LIPA, SOS1, VCF2, PTEN, NCKIPSD, DOCK6,
INHBB, NHS, ATP2B4, ITSN2, SNAP91, ELF5, GTF2H1, TANC1, MRAS, MAP3K4, MMP13, COL2A1, ESCO1, ZNF322, SRSF11, DMPK, PRNP, NEURL4, TNRC6A, PNPLA6, LRRC41, VCF1, S1PR1, AP4E1, AHDC1,
TMEM54, SPIRE1, PCYT1B, DLGAP1, AGO1, PPP6R1, SMS, ALCAM, ARF4, CIITA, LINC02860, TMEM266, HLA-A, NRAS, HOMER1, LMAN1, PITPNM2, SLC16A6, STX6, RASSF8, TMEM52B, SCAP, DEDD, ADGRF5, MTMR14,
PIGA, PBXIP1, TMEM9B, ASPH, CLCN6, KLF5, MAGI1, DPYSL5, PRICKLE2, ADAMTS18, FAM161A, MARCHF3, KCNAB1, GMFB, NOL4, MDFIC, EIF4E3, BCLAF3, IGF1, NCOA1, INO80, RELCH, ZDHHC7, PHF3, JARID2,
SNN, TBC1D8, ST8SIA3, PTPN14, SKIDA1, FBXL19, FMR1, ZNRF1, SPRYD7, GAPVD1, AKAP1, ITGA5, CHMP4B, GPR137C, EPN2, GPATCH8, MTMR1, INVS, FAM184A, OTX2, NFIX, TMEM63B, NDP, NOG, ABCA1,
BMP3, WDR47, DENND4C, FAM43A, HLA-DQB2, NRARP, USP4, SLC25A44, FBN1, ARHGAP21, TGFB2, HLA-DQB1, SSR1, ATP8A1, CYTH3, RNF38, BRPF1, E2F7, MTMR12, ABCD3, NAT14, ROBO2, RASAL1, MAF1, SECISBP2L,
LIX1, MTMR6, DCP2, UBFD1, KLF4, STARD13, ZDHHC23, PWWP3B, EGR3, LYSMD3, ELAVL2, NSD2, CYB5R4, RAB12, ATP2A2, RGMA, TAF4B, CDK19, GAP43, PIK3R3, EML6, LMTK2, PIK3IP1, SLC13A2, MITF,
MTSS2, UHMK1, DCUN1D4, ISM1, PDIA3, SBF2, FOXF1, COL6A3, ATXN1, USF1, TNFRSF1B, ZDHHC22, SKP1, TGIF2, USP7, PI4KA, OTUD4, F3, TSPAN18, MRPS10, SULF1, SACS, NFAT5, PHACTR2, ZFPM2,
MTMR9, PLAA, TFDP2, MTCL1, SNAPIN, ATP11A, FAM168B, PDE4D, LRP8, EFNB2, TBC1D5, DSC2, RMND5A, WASHC2C, ROBO1, MDM4, KIAA1549, ARL8B, DDX6, MTMR10, SPTLC3, ESR1, CHST1, SYT4, AMER1,
ADAMTS15, DYRK1B, CEP63, ANKRD13A, AGFG1, WASHC2A, RBM24, TMSB4XP8, GOLT1B, SLC7A5, TMSB4X, ACVR1, ADCY2, CHD1, WASL, SUDS3, WNT10B, ATP1A2, JPH3, MOSPD1, ROCK1, PDK1, PTCD3, HECW2, MTF1,
TMEM121B, CADM1, PTGES3, ZCCHC2, NT5C3A, PPP1CB, TNRC6C, SERPINE1, UBE2W, GLRX5, CDK8, EPS15, RSBN1L, CS, DNAJB4, AKAP7, PPP1R10, MASP1, SLC2A1, SMIM13, ATG14, FAM234A, SNRK, BCL7B, MAFG,
GABRA1, CHD7, VAV2, MGAT4A, PHF20, GNS, LTBP1, GDF6, TENT2, TMED7, FUT9, DDHD2, TAF4, POU3F2, RUBCN, LAMA4, SIX4, ZBTB18, ADAMTS19, SGCB, RLIM, PTGS1, PNRC2, ARHGAP20, YPEL3,
CCDC85A, RAI14, CDKN1B, ARK2N, DYNLL2, BHLHE41, PRKAG2, ZNF217, LIN28B, ATG4D, MPPED2, PDK4, USP33, BACH2, TET2, CHRNB2, SMIM17, STRADB, ZDHHC17, NAP1L1, GPRC5B, CCDC71, RALGAPB, MEX3C, MRPS25,
UBE2D1, GPCPD1, CSF1, LDLR, PPARGC1B, ARRDC3, SZRD1, USP12, SRPK2, FBXO11, CERS6, NEURL1B, STK38L, RXFP2, NEUROD1, CDON, HHEX, FOSB, MACROH2A1, ITPK1, PTPRM, CAV2, CDC25B, DNAJC16, TNRC6B,
FBN3, KPNA4, ABL2, UBXN1, ELAPOR2, UBN2, KIT, C12orf76, SCAF11, PLEKHH1, SMAD5, SMIM12, MIGA2, DLL4, CHD9, POU4F2, BAZ2B, ARHGEF12, HLF, LYSMD1, DNAJC18, PRKAA1, RALBP1, ZNF704, COG5,
ZBTB8A, ERLIN1, CEBPG, HSPA4L, LRP4, DHRS13, KIAA1217, PREX1, RCC2, NPTX1, PTPRD, SAMTOR, TSPOAP1, SPIN1, BAHCC1, SH2B3, SLC24A4, ADAMTS5, EMX2, LIMD2, CLOCK, NCEH1, RAB14, PPP1R9B, TXNIP,
ITGA9, CNOT6, ZBED4, MOB1B, TSPYL1, NUMA1, CBLL1, LRCH1, CTTNBP2NL, FAM81A, UBE4B, CDK13, ULK3, C2orf68, ITGB8, SLC5A3, AQP11, FBXO28, DICER1, CPT1A, UHRF1, ZC3H12C, FLOT2, SNX27, EPAS1,
RAB24, PPP1R12A, SLF2, ADAM17, HMGA2, PPP1R9A, UBE2D3, ACVR2B, RICTOR, STT3A, MOSMO, ETNK1, PRRG1, VASH2, STX11, FOXK2, EZH1, SOX5, CPEB4, SPTY2D1, TIGD5, PATL1, GATAD2B, MBOAT2, DMRTA2,
C6orf136, PLPP3, TRAK1, NAA15, CANX, DSTYK, SLC45A3, PPARGC1A, GGA2, IPO5, DCK, DLG2, EPB41L1, ARID3A, IGDCC4, GLG1, CNR1, PRR5L, RNPEPL1, SMAD2, ZNF784, TMCC3, USP47, KLF6, PHIP,
TBL1XR1, RORA, NOVA1, MDGA2, TPP1, SFMBT1, RBFOX2, MET, TFRC, SLC2A3, SOCS3, SIRT7, SH3TC2, FRYL, DYRK1A, SLC7A11, ZFHX3, GAS1, KCNH1, KAT7, TMSB10, AJUBA, DPP9, HDGF, SBNO1,
KDM6B, KLHL5, EXTL3, SCML2, MAF, PRDM15, CRTC3, TRIM3, ANK2, MXD1, CPD, PSEN1, NAB1, AMMECR1, NCS1, SYNCRIP, ARHGEF17, DCP1A, MAP1B, KDM7A, CNN1, MLEC, KCNQ4, NLK, ZMAT3,
TNXB, CREB3L2, ZNF618, STXBP5L, KLC2, ZBTB7A, RUNX1T1, LIN28A, UBE3B, AP1G1, RAB35, PHC3, VANGL1, KIAA0232, ABTB3, RNF144B, KMT2A, BRWD3, TGOLN2, ELMO1, PPARD, GPR180, CPLX3, MYBL1, MTA2,
CASZ1, ZBTB44, SMARCD1, MPRIP, RC3H1, E2F3, TEAD1, LRFN1, RNF44, TRPS1, ATXN7L1, OXSR1, PLP1, PODXL, SERBP1, KCNQ5, SYT2, SENP5, BCL7A, MPP2, MLLT6, ERMP1, KPNA1, CAMK2A, LCOR,
CDK6, TNPO1, TXLNG, EPHA8, SOX11, DUSP8, ANKRD52, HMGB3, NFYA, SH3KBP1, ETV1, BCL11A, HIF1AN, SOBP, IKZF1, FGF2, MAP3K2, ARK2C, PHF24, BNIP5, SYT1, TCF4, TMEM127, ASPNAT, NSD1,
FBXO33, BAZ2A, BCL2L2, PTGR3, FMNL3, B4GALT2, SHANK2, CUX1, NCAM1, MED1, ZHX3, KLHL18, SLC24A2, CBX5, SPRY3, SH3PXD2A

Gene list: hsa-miR-148a
Link: http://www.targetscan.org/cgi-bin/targetscan/vert_70/targetscan.cgi?mirg=hsa-miR-148a
